Gabaergic, Brain
Mus musculus, singleCellBase

Papers: Molecular Fingerprint and Developmental Regulation of the Tegmental GABAergic and Glutamatergic Neurons Derived from the Anterior Hindbrain
Tissue: Brain

Markers, PMID 33053343 (1):
Tal1
